Phenotype: abnormal meiotic mismatch repair
Species: Schizosaccharomyces pombe
Database: PomBase single-locus phenotype annotations
Description: A cellular process phenotype in which meiotic mismatch repair is abnormal. Meiotic mismatch repair is the identification and correction of base-base mismatches, small insertion-deletion loops, and regions of heterology that are present in duplex DNA formed with strands from two recombining molecules.
Identifier: FYPO:0006568
Parent terms: is a abnormal DNA repair

Genes whose perturbation gives this phenotype (2):
- msh2 (DNA mismatch repair protein): msh2::his3 (disruption, Other) PMID:9858548
- pms1 (MutL family mismatch-repair protein Pms1): pms1delta (deletion, Other) PMID:9258673
